# stalled replication fork localization to nuclear periphery

Organism: Candida albicans SC5314
Source: Gene Ontology annotations
Aspect: biological process
Evidence codes: IEA electronic annotation

A cellular localization process where a DNA replication fork that has stalled is signaled to relocate and anchor to the nuclear periphery for the time necessary to complete recombination-dependent replication.

Genes annotated directly: acts upstream of or within, IEA (5):
- RAD50 (MRX complex DNA-binding subunit)
- RAD51 (recombinase)
- RAD52 (recombinase)
- RPN10 (proteasome regulatory particle base subunit)
- SMT3 (SUMO family protein)

Identifier: GO:0120290
Synonyms: stalled replication fork localization to nuclear periphery involved in replication fork processing
Parent terms: is a cellular localization; part of replication fork processing
